# ICD10:D18

Organism: Homo sapiens
Source: DISEASES (Jensen lab), knowledge channel; confidence from 1 to 5

Genes annotated directly (1):
- VHL (von Hippel-Lindau tumor suppressor): confidence 5, MedlinePlus
